Organism: Homo sapiens
Source: miEAA, GO Annotations indirect mature

microRNAs (80):
- hsa-miR-4753-3p
- hsa-miR-214-5p
- hsa-miR-3122
- hsa-miR-1273h-5p
- hsa-miR-625-5p
- hsa-miR-6817-3p
- hsa-miR-6501-3p
- hsa-miR-3913-5p
- hsa-miR-1471
- hsa-miR-6833-3p
- hsa-miR-6852-5p
- hsa-miR-4723-5p
- hsa-miR-619-5p
- hsa-miR-508-5p
- hsa-miR-7111-5p
- hsa-miR-31-5p
- hsa-miR-4728-5p
- hsa-miR-557
- hsa-miR-4432
- hsa-miR-6779-5p
- hsa-miR-6883-5p
- hsa-miR-6513-5p
- hsa-miR-149-3p
- hsa-miR-6873-3p
- hsa-miR-7110-3p
- hsa-miR-451b
- hsa-miR-30c-1-3p
- hsa-miR-485-5p
- hsa-miR-340-3p
- hsa-miR-3140-3p
- hsa-miR-6811-3p
- hsa-miR-1275
- hsa-miR-7160-5p
- hsa-miR-6849-3p
- hsa-miR-203a-5p
- hsa-miR-507
- hsa-miR-6512-3p
- hsa-miR-4665-5p
- hsa-miR-3929
- hsa-miR-130b-5p
- hsa-miR-6788-5p
- hsa-miR-450a-1-3p
- hsa-miR-3689b-3p
- hsa-miR-7977
- hsa-miR-4768-5p
- hsa-miR-6504-3p
- hsa-miR-6506-5p
- hsa-miR-450b-5p
- hsa-miR-5010-5p
- hsa-miR-6785-5p
- hsa-miR-1206
- hsa-miR-6809-3p
- hsa-miR-3191-5p
- hsa-miR-5698
- hsa-miR-6827-3p
- hsa-miR-4696
- hsa-miR-7106-5p
- hsa-miR-30c-2-3p
- hsa-miR-30b-3p
- hsa-miR-6799-5p
- hsa-miR-4525
- hsa-miR-637
- hsa-miR-4787-3p
- hsa-miR-6514-3p
- hsa-miR-6720-5p
- hsa-miR-4478
- hsa-miR-3689c
- hsa-miR-766-3p
- hsa-miR-887-5p
- hsa-miR-665
- hsa-miR-661
- hsa-miR-124-3p
- hsa-miR-6780a-5p
- hsa-miR-3680-3p
- hsa-miR-5089-5p
- hsa-miR-6884-5p
- hsa-miR-6870-5p
- hsa-miR-4679
- hsa-miR-383-3p
- hsa-miR-3689a-3p

microRNA set: thromboxane A2 receptor activity (GO:0004961)
